Organism: Caenorhabditis elegans
Source: Gene Ontology annotations
Aspect: molecular function
Evidence codes: IBA biological aspect of ancestor; IDA direct assay; IEA electronic annotation; IMP mutant phenotype

Genes annotated directly (2):
- paf-2 (Platelet-activating factor acetylhydrolase homolog 2): enables, IDA PMID:15340150; IMP PMID:15340150; IEA; IBA
- paf-1: enables, IDA PMID:15340150; IEA; IBA

GO term: 1-alkyl-2-acetylglycerophosphocholine esterase activity
Catalysis of the reaction: a 1-O-alkyl-2-acetyl-sn-glycero-3-phosphocholine + H2O = 1-O-alkyl-sn-glycero-3-phosphocholine + acetate + H+.
Identifier: GO:0003847
Synonyms: 1-alkyl-2-acetyl-sn-glycero-3-phosphocholine acetohydrolase activity; 2-acetyl-1-alkylglycerophosphocholine esterase activity
Parent terms: is a carboxylic ester hydrolase activity
